Organism: Homo sapiens
Source: CellMarker 2.0
Tissue: Iliac crest
Condition: Acute Myeloid Leukemia

Marker genes (1):
- CD34 (CD34 molecule): experiment (PMID 30827681)

Cell type: Progenitor cell, Iliac crest, Acute Myeloid Leukemia
Cell Ontology: CL:0011026
Papers: Single-Cell RNA-Seq Reveals AML Hierarchies Relevant to Disease Progression and Immunity. Cell 2019 (PMID 30827681)
